protein sumoylation
Schizosaccharomyces pombe, Gene Ontology annotations

The process in which a SUMO protein (small ubiquitin-related modifier) is conjugated to a target protein via an isopeptide bond between the carboxy-terminus of SUMO with an epsilon-amino group of a lysine residue of the target protein.

Identifier: GO:0016925
Synonyms: protein sumolation; small ubiquitin-related protein 1 conjugation; SUMO-protein conjugation; sumoylation
Parent terms: is a peptidyl-lysine modification; is a protein modification by small protein conjugation
Aspect: biological process
Evidence codes: EXP inferred from experiment; IBA biological aspect of ancestor; IDA direct assay; IEA electronic annotation; ISO sequence orthology

Genes annotated directly (7):
- uba2 (SUMO E1-like activator enzyme Uba2): involved in, EXP PMID:11600706; IEA; IBA
- rad31 (E1 ubiquitin-activating protein Rad31): involved in, EXP PMID:11600706; IBA
- nse2 (Smc5-6 complex non-SMC SUMO ligase subunit Nse2): involved in, IDA PMID:15601841; IBA; IEA
- hus5 (small ubiquitin-like modifier-conjugating enzyme Hus5): involved in, EXP PMID:11600706; IDA PMID:12597774; EXP PMID:21444718; IBA; 1 more
- pli1 (SUMO E3 ligase Pli1): involved in, EXP PMID:21444718; IBA; IEA
- pmt3 (small ubiquitin-like modifier pmt3): involved in, IBA
- wss2 (ubiquitin/metalloprotease fusion protein): involved in, ISO
